microRNA set: GGGGCCU
Species: Mus musculus
Database: miEAA, miRBase Seed family mature

microRNAs (1):
- mmu-miR-665-5p
